Semliki Forest virus Nonstructural protein P123
Homo sapiens, Enrichr library Virus-Host PPI P-HIPSTer 2020

Set type: human proteins that interact, or are predicted to interact, with a virus or viral protein
Resource: http://phipster.org/

Genes (14):
G3BP2, YWHAH, YWHAQ, SIRT1, YWHAB, BRCA1, YWHAZ, G3BP1, ELAVL1, YWHAG, CBX5, SFN, BAG3, YWHAE
